Gene list: FOSB::JUNB
Species: Homo sapiens
Database: Harmonizome dataset JASPAR Predicted Human Transcription Factor Targets 2025
Link: https://jaspar.elixir.no/matrix/MA1135.2
Set type: transcription factor
Association: target gene-transcription factor associations predicted using known transcription factor binding site motifs
Measurement: association by computational motif search

Genes (2500):
H4C15, H2AC11, RUNDC3B, H3C7, GYG2, AKR1C1, PRR20E, ZKSCAN3, FAM25G, CRLF2, SLC38A1, NLRP4, IL9R, CHGA, VPS72, OR14A2, DUSP12, CRIPTO3, SFTPA2, ADH7, MRPL37, SLAMF9, DDX18, OPN1MW3, SLC22A7,
CDCA4, SYNE2, COPS5, DIO2, OR13C2, FABP9, SPX, FPGT-TNNI3K, CABP5, NT5C1B-RDH14, PCNX4, ANGEL1, PPP2R3B, ACTBL2, ZNF185, DNPEP, TCEAL7, OTUB2, IL36G, PGAP1, ZBED1, DHRSX, KRTAP5-7, GPD2, RBPJ,
MMP12, RAD17, AGAP4, MX1, ASDURF, TMEM219, OR10A6, ZNF22, NDRG4, RNASE1, CENPS-CORT, KRTAP6-1, DEFB103B, NLRP8, CHURC1-FNTB, BPY2B, BPY2, RELA, IL15, NME2, FMC1-LUC7L2, CYP3A7-CYP3A51P, USP25, GAGE12B, CYP4F11,
IQCF1, GZMB, NANOS3, SOCS4, SPAG4, CDC73, WBP2NL, ZC2HC1B, VASP, GAPDHS, RBM3, ROPN1B, LBP, SGK3, RNASE7, TMEM247, SLC35B3, NAB1, GLIS3, ZNF138, ZNF548, SMARCAL1, XAGE1A, CSNK1G3, PXDNL,
KLC3, IBSP, ZNF24, RNF148, DHX34, N4BP1, DKK4, RGPD1, BDNF, CYLC2, ANKFN1, PADI1, GIMAP1, GIMAP1-GIMAP5, CLCA2, SMR3B, EMP1, DDX42, BBC3, CAV2, TAS2R4, UBE2B, TINAGL1, OR11H7, FZR1,
ASCL4, TMPRSS4, IL33, IL20, SLC22A10, RUNX2, BCL2A1, OR10H4, PNKD, TRAPPC3L, CLEC1B, SMIM20, PMEL, OR13C5, SLC6A18, TMA7B, ELOF1, SRFBP1, CFAP73, BBS2, SNRPA, MPZ, EMC10, RNF7, HECA,
GPR3, RFX1, NLRP1, OR7D2, AKAP17A, PDCD1LG2, TBC1D26, SNAPC5, RBM14-RBM4, ARL17B, RNF212B, CYB5R2, OR2T6, DISP1, CD163L1, ZXDB, DGKB, ATP7A, PGK1, MOGAT1, LPXN, EXOG, TMIGD3, SERPINA2, YTHDC2,
SULT1C4, GABARAPL1, IL31RA, KCTD18, SSBP1, GTF2IRD1, OR6K6, MICALL1, CHD1L, FAM236C, TMEM39A, RHOJ, TRAPPC8, CD180, ZC3H3, TRIM6-TRIM34, C1D, SPATA31D4, SPATA31D3, ITPKC, POLR1B, PPM1B, CTAGE8, VIT, LRRC74A,
CAPZA3, PLCZ1, RIMBP2, COX7B2, LRRC28, ATAD1, MAGEB5, FGB, ZNG1F, PMPCB, PTRH2, LMTK2, EPAS1, NPM1, TBC1D3G, MUL1, SPINK6, TEX50, DCUN1D1, LOC100996750, TAF11L11, DUT-AS1, SLC41A3, CYB5B, OTOL1,
CSDE1, OR6K3, SCIMP, ARSH, SERPINA6, TAFA2, TMEM209, ATF7IP2, GSTO2, LRRC8C-DT, OR51E2, OR51C1, SLMAP, DRAXIN, PI15, GCC1, ARSG, SRPX2, OR52B2, KLF18, ANKRD20A1, TTK, CSF1, OVCH2, TMPRSS15,
MYZAP, PCDHGC5, LGALS9C, GDNF, ANK2, IQCF5, IL17F, KRTAP4-8, TAAR9, CD200R1, CD84, MGP, SH3GL2, PCDHA9, PCDHB15, PI3, CASP14, CXXC1, FBF1, EIF5AL1, KRTAP9-9, PRPS1L1, CDKL3, CLDN18, CTR9,
SCG5, FETUB, VTA1, RRN3, ODAPH, APEX1, UBAP1L, FUBP3, SPATA7, IQCJ, CHMP5, NTNG2, NDUFA2, KLKB1, SLC15A5, CYTH4, NBPF19, IGF1, TEX13D, LRRC53, PCDHA5, TNFAIP6, TRIM26, CORO7-PAM16, TNFSF13B,
GSG1, CDH15, RNF141, ACR, TNFSF8, ZNF485, CD68, GNRH1, PLAC8L1, SELENOP, PPIAL4E, KPRP, RAB11A, SERPINA9, BRIP1, TINAG, ZNF891, ZNF10, EID3, RPUSD2, ST18, ATP10B, SNX27, HPCA, IL36R,
IQCJ-SCHIP1, BPNT1, PDE4C, UTS2, ZNF479, MAPRE2, OR52N4, CDSN, PATE3, METTL14, RBMS2, KRTAP9-1, SOAT2, DEFA4, A4GNT, P2RX3, VEPH1, GSTM4, LINC02268, SFI1, BBX, REG3A, ZNF234, CEACAM1, CRHBP,
ROS1, PCDHA6, TMPRSS7, IARS1, PRPF19, MAPK13, TRIM51G, OR4D9, ODAM, PLAAT1, LIN28B, OCM2, SOD3, RASSF8, GPR15LG, RNGTT, DDO, OSTN, PLEKHM3, RGS18, OR5K4, PTTG2, OR4D10, OR4A16, P4HA3,
VCX, CATSPERT, OR11H6, PTPN6, CD163, GARIN5A, NRXN1, ZNF547, ELOVL5, CSF1R, SRRM5, ZNF562, H3C13, TMEM144, TLR4, CREB3L4, RSL24D1, ZBTB21, MAGOHB, P2RX7, NUF2, BBOX1, ASB15, WDR12, NBEAL1,
CHCHD2, HPS5, NUP35, CPNE8, NPIPA5, KRTAP2-3, HTATIP2, N4BP3, OGT, KRTAP21-3, ENTHD1, CACNA1D, PINX1, FXYD2, CCDC70, KRTAP9-2, RNF182, NOLC1, TEDDM1, NEU2, PRAMEF11, PFKFB2, UBE2E3, TPRX2, TAC1,
GABPB2, ADIPOR2, AMOTL1, TET2, SPATA31H1, UBQLN3, GLT6D1, CNOT6, SIRT4, MAGEB2, GUCA1C, PLPP6, UBC, ABCC2, ANKRD22, TM9SF4, ZNF630, MRPL55, IGFL1, SMCO2, DAW1, TMEM150B, PEF1, LTN1, FHL5,
GPHRA, RNF138, UGT2B28, ABCG1, TAGLN2, GPR87, ARL14EPL, ZNF512, IPO5, SSU72L2, SSU72L1, SSU72L4, KRT17, MYOCOS, IL19, SCYGR2, CFH, PCED1B, PRPF38B, UBXN10, UGT2B15, SAXO5, OR2B3, ZNF146, OR2C3,
HTR3A, GABRR3, DDHD2, OR51Q1, KRTAP12-2, MIURF, PRSS23, KRTAP9-8, KRTAP6-3, LONP1, DUSP28, CEP95, BTNL2, TSPYL6, SCGB1D4, ETDB, SYNGAP1, CENPW, PAEP, KIFAP3, TFEC, SLC25A36, CAPN2, TUBB3, CD109,
TM2D1, RIN1, TGFBR1, MAGEL2, REELD1, GPR42, YIPF1, NOX3, FRMPD2, EQTN, H2BC15, FMO5, TOM1L1, CDH19, CNN1, RFC3, OR4N4, OR4N4C, PCNP, KRTAP4-9, GCLC, CD22, IAPP, ATG101, APPL2,
OR4C46, OR5AN1, OTULIN-DT, OR4F15, VN1R2, STMN4, AIG1, OR10K1, REP15, PIGA, TAS2R39, SLC61A1, SLC25A23, ANTXRL, TDRD3, OR4K5, REG4, BDKRB1, OR2T5, SLC36A2, OR11H1, OR11H12, MPZL3, HBP1, PTH1R,
CECR2, OR9A4, POTEF, TMEM156, ISCA1, UBAP1, RGS2, SIGLEC11, KRTAP9-3, RLF, TRIM49, OR10X1, IFNA6, GTF2E2, PIK3CG, FCGR1A, OR4D1, CLCF1, MYH15, PRAMEF26, H3-3B, SCARA5, SOFU1, SEC24C, ZNF705A,
ALKBH7, EDC3, SLC22A14, OPN4, ADAMTS13, SYT14, FKBP15, ATG13, NMBR, ACSF3, ECM1, FAM170A, ERCC1, MSR1, GALP, CCL5, KLF9, ZNF473, CFHR4, BCAS2, SPACA7, TEX264, TMSB4X, SPATA19, DYNLT3,
MRPS16, PCSK9, OR10G7, BMP10, LYPD1, MUC22, ACRV1, GPC6, ZNHIT1, MGAT5B, TMEM92, DNM3, CLK4, MRPS23, MAP4K2, OR4M2B, SYS1, AASDHPPT, LORICRIN, MAP1LC3A, OSGEP, OR6S1, DMD, CHI3L1, KNL1,
HTR3E, CSRNP3, C1QTNF2, BTBD19, UTY, SLCO2B1, ZFAND3, MFAP4, NUP107, NOL6, PPIAL4H, ZBED3, BAZ2A, VKORC1L1, LILRB4, SMPD1, FCMR, PRDM9, SNX20, FAM110A, GIMAP6, TNIP1, MRC1, COPS3, HLA-G,
TAL2, LY6K, RBM22, CARD16, CD36, PVRIG, RBAK-RBAKDN, RGL4, COQ4, AKAP4, AKAP12, EMCN, SNTN, TRAF1, ANKRD37, TTC23, KCTD11, SP2, TMPRSS11D, DCDC2B, MAGEB6, ZNF217, IL1A, OR8J1, TAF11L7,
FASLG, GATB, OR5T3, RAB2B, BIN3, PPIP5K2, ITIH2, KCNA2, ZNF212, PSMD12, ABCC1, OR5AS1, ACVRL1, ATP13A3, SPAM1, LY6G6F, DHX40, PP2D1, DNAI7, FOXK2, KRTAP2-2, EFCAB13, OR10R2, LMBR1L, CCDC149,
ARHGAP19, HGD, BPY2C, LRRC2, SAP30, ANKRD42-DT, UFC1, SLTM, CCL15, ACKR4, DNALI1, NPIPA2, HLA-DOB, PPT1, IL26, UBE2NL, DMTF1, TOMM40, OR5AR1, ANKS4B, DIDO1, CLCN5, TSSK1B, SPANXD, CLTC,
ADCYAP1, IL22RA2, IL3, MRPL40, EPHB3, TBATA, PYDC5, TEX35, WDR26, DUSP22, RERGL, PSORS1C1, FBXW8, CPNE6, TRIM75, TRPC1, TET1, CRB3, APOH, PSMB11, ZNF197, IL21R, LETM2, CCDC172, ULBP3,
CATSPER1, KRTAP19-8, SRP72, IMPACT, PTGDR, ARHGAP9, TACC2, SRI, ASTL, PROCR, CIITA, DHDDS, SLC26A7, PCDHGA11, CXCL10, TRIM22, PSMA7, FAR1, PDE8B, AADACL2, NDUFB4, KRTAP5-4, LOXL2, TNS4, NPPC,
FUT5, CNRIP1, METAP2, ABCA13, KLRC3, MMP25, H3-5, DCAF15, LIPH, PLA2G4B, HLA-DQA1, ACTN2, GTF2H2C, ANKRD42, BCO2, DEFB103A, OARD1, NDUFB7, TMPRSS11F, CLEC2A, DLC1, GPR149, AFF1, ZSCAN9, ZNF510,
VGLL4, XAGE5, MPP7, DCTN4, NXF1, SPATA31G1, IFT88, SFRP4, KRT13, EFCAB3, GKN1, TMEM81, OR13C9, UBE2U, SPAG5, TMEM67, OR2J3, SLC36A3, GBP7, RUNX1, NBEAL2, VPS25, ARTN, GFM2, COX7A2,
ABHD8, VAMP4, SIRPB1, LEMD3, SEPTIN14, TSPAN6, DNASE1L3, METTL16, TREM1, KRTAP10-7, IRF5, SLC6A17, RNASE12, PHF20L1, MGAM, AURKC, TIMM10, LGMN, ZNF268, H1-7, ZNF536, SAMD9L, IRGC, OR51F2, VWA2,
SPATC1, TMEM265, UBXN4, TTC12, TAF11L14, PRDX5, IGSF23, ZNF627, TAS2R41, VN1R5, KLHDC8B, IL36B, CCDC183, NBDY, BEST4, EXOSC3, TNFSF14, RASSF6, NINJ2, LGI1, OR2F1, MLLT11, MRLN, OR2G2, FMO1,
C1QTNF1, CPLX2, SPDYE18, OR5AK2, APOC3, BPIFA1, IGFLR1, HLA-DQB2, RNF223, SULT4A1, CLDN12, ATP6AP2, GREM1, STON1-GTF2A1L, MCAT, TAAR1, SLC10A2, FMO3, APCS, EDDM3B, ZNF506, ENAM, OR4Q2, EPX, PAAF1,
CHAMP1, EREG, DEFB116, UGT2B4, TAC4, LILRA6, CDC20B, DCAF8L2, C2CD5, ESRP2, ADGRE2, ZFP37, SETSIP, DDI2, SH3D19, OR13D1, VXN, AGO3, CRNN, OR10A4, NDUFA5, MTNR1B, ZNF567, MBOAT4, ASCC1,
RNF185, OR52A5, MEPE, TTR, IFNK, KCNJ6, SNX13, FBXO28, MRAP2, ARSF, SLC22A13, LRP5, LRRIQ3, FPGT, CYP27A1, EXOC1, ATP9B, ACAD9, RND3, RNF44, OR6A2, SLC41A2, NRBF2, ADNP2, DST,
DYNLT4, ZNF184, WFDC3, DNTTIP1, OR4F17, POT1, CCM2, PDE7A, PURB, ACOX3, PPP1R15A, COLGALT1, IRGQ, AHCYL1, RIMS1, CDC5L, MOV10L1, HSFX2, PRAMEF6, CCL8, RBM23, DCSTAMP, STK38L, GTF2H1, WSB1,
CSNK1G2, CFAP44, CDC42SE1, CCDC121, IZUMO1, POGLUT1, FAM187B, NEK1, SLC19A1, TIPRL, RCVRN, TRMT10A, MTTP, ISX, STAM, SLC38A3, CCDC198, CPM, FOSB, CDK5RAP3, TSC1, UGGT2, ZFP91, PHF24, KRTAP10-12,
NOC3L, MPIG6B, ZFYVE26, CST9L, CXCL17, CLCN3, CLEC2D, MGLL, ENKUR, ARSI, UBE2S, LELP1, MAFG, SBSN, PTMS, INTS7, DTL, ZNF623, RAB43, RIPK1, SLU7, ABCA12, C3AR1, SYNPO2L, TRIB1,
SLFNL1, SPRR2D, ZC3HAV1, UGT2B10, SCOC, GARIN1B, PPP2CA, CIMIP7, SYP, LNC-LBCS, PRAMEF4, ITGB1, RPRD1A, CCN4, RABIF, ATAD3B, FGF13, SNRNP200, HADH, CMTR1, REXO2, MCM10, TRA2A, ZFHX3, ZDBF2,
ZNF511, LCA5, F2RL2, CHMP4B, SPACA4, DESI2, TNFSF11, PRRG4, STRA6, ACP2, FSHB, UBA5, ODF1, LENG8, LDHA, PTPN11, FSCN1, CYLC1, FANCD2, KIF5A, SPRR1A, ZNF226, VWA5A, PBX1, RNPEPL1,
BTNL3, PNPLA4, NTS, ZNF713, NAA15, RPS3, KLHL8, MORN3, DNAH1, AGBL1, COLEC10, APOBEC2, BNIP3L, PRMT1, ARHGAP33, SPRR3, FKBP2, WBP11, PLEKHM2, ATAD3A, KRTAP19-4, STEAP1B, KBTBD8, MAPRE1, PSMA6,
TMEM260, SSU72, INO80B, CBLL1, NTRK1, BPIFC, SPATA2, LRRC31, SEPTIN7, SCYGR10, SPDL1, CEP85L, FGL2, LAG3, NUP133, FAM90A1, BRCA2, LCNL1, PLG, OR5W2, CASD1, ITFG2, IST1, EML4, ACTL7B,
YAE1, LYST, SPINK7, SIGLEC7, HSFY1, MRGPRX2, OR9I1, LPL, RPAP3, TNFRSF11B, CPB2, EIF1B, HABP2, RIC8B, PRR5L, SLC2A14, LGALS12, BET1, ADGRG3, HAPLN1, FCRL6, ASB9, AGR3, DUSP14, NOL10,
PBK, SNPH, SEPTIN2, SPDYE8, PNLIPRP1, CAMKK1, TRPV3, CBY2, KRTAP4-5, MMP7, DGUOK, RESP18, PTPMT1, BPIFA3, MAGEA3, LRRN4CL, ADCK5, CHST7, AADACL3, LYRM9, SKOR2, OR13A1, USP8, KRTAP10-11, ECH1,
NREP, SRD5A3, KLC1, KRTAP19-5, CCRL2, CASP1, OR2B11, SLC44A5, ERMP1, TRIM15, SLF2, SELENOK, DNAJC12, COA6, TSR2, SLC28A1, MS4A4E, SNX10, MLIP, ZC3H11C, EZHIP, INHBE, ATPAF2, AMZ1, SLC2A9,
ADAMDEC1, MED30, OR4C6, PRR23D2, BAZ2B, SCGB2A2, NKIRAS1, RPA3, CBLN2, ZNF429, EEF1AKMT3, SLC35G2, CBR3, VAMP7, TIMM10B, ARFIP2, MROH7, SLC9A8, WNT16, TTBK1, HFE, FAM174A, CYP2A6, SLC47A1, BLOC1S3,
WDR70, TMEM39B, OR5L1, ASMT, GLYAT, UTP23, GALNT11, SNX15, HHIPL2, AMY2A, FRMD4A, LCE3B, FUCA2, HERC6, SCPEP1, ZNF334, NLRP11, CD86, PLEKHF2, CTSW, IVD, PPIAL4G, WASH8P, KRTAP9-4, ZNF606-AS1,
SPATA31D1, TRMT9B, SIDT1, DNAH8, CEP295NL, DNAJC10, MFAP2, SNRPE, EYA1, ZNF175, GOLGA6L2, KIF20B, THOC6, ANKAR, SFTA2, TRUB2, SLC46A1, NUDT15, SUCLA2, COL10A1, PPM1A, PDE7B, OR5D14, SLC25A41, SPANXN1,
WDR37, MMP1, CCDC148, YTHDF3, TDRD15, MAGEA6, KLK4, KRTAP19-1, DTD1, CLEC4E, ZNF613, SETD7, PRAMEF10, CCDC200, MNDA, OR4K15, TAS2R42, MS4A5, DAPK2, PILRA, STAP1, RTF1, NDUFA7, MOGAT3, FOXA1,
ATP2C1, RNF112, SNAP25, NUCKS1, ZNF705B, THUMPD3, SRGAP2, TALDO1, ZNF614, GPR141, IFIT1B, FAM209B, SPACA5, KRTAP4-2, H2BC13, HAUS4, VSIG2, F11R, SUV39H1, CCNB1IP1, AGXT2, PPP2CB, MYH10, ETFRF1, CXCL8,
VWA3A, TH, OR4K14, TIMP1, MRPS35, BUB1B-PAK6, CTAGE9, CTAGE6, SIRPA, LZTS1, DCBLD1, FGF7, ZFY, VPS33A, OR1S2, ABI2, RNF11, SNAP47, PSAPL1, OOSP2, CPXM2, FMO4, TMPRSS11B, UGT3A1, ZNF705G,
AKT1S1, SLC35B4, C4BPA, MOSPD3, ATP6V1C2, KRTAP12-1, P2RY8, CLDN14, OR10A5, DEPDC1, IL10RA, SSU72L3, GPX8, IL32, ANXA8L1, OR1J1, ZNF845, GIPC3, DTNA, SMIM21, TAF3, GALNT8, CEACAM16, TRIM61, NEO1,
CDC42EP1, ADAM18, ERI1, GATC, CHRNA6, SERPINH1, PACRG, INTS8, AZIN1, TRIM40, MMP3, VAC14, PRAMEF9, NABP1, AMPD3, GIN1, KRTAP4-11, MX2, TTC21B, PRAMEF8, TAS2R10, TFG, RPL6, ZNF232, KCNJ2,
TXN2, FER1L6, CPA6, ZNF765, SERTM1, MPP4, CDCA3, OR1A1, PTHLH, SIRT2, OSBPL2, XPNPEP2, ZNF527, MAGEB6B, FCRLB, ZNF581, ZNF580, SMAD4, MAGEA12, CSAG1, POLR1H, GABRR2, ARHGEF10, IRAK3, IREB2,
FAM110B, ACSS2, BTBD9, AMMECR1, GNG5B, NPRL3, OCEL1, C1QTNF9, KLRC4-KLRK1, ZNF678, PEDS1, PLEKHJ1, KRTAP5-10, LYSMD3, LMOD3, SHQ1, SELENOF, HTN3, ABLIM3, DNAJC18, TRIM49D2, MCL1, TBC1D3K, TBC1D3E, NRN1,
ACBD6, NLRC4, POLR2M, RANBP3L, APOBEC3C, BEST2, CCL3, GOLGA8Q, PPFIA1, TMPRSS11E, VRK2, CLEC7A, SLAMF7, TOX4, PCCB, STRADB, OR2I1, FSTL5, TNMD, MAN2B1, WDR83, MAGIX, IL24, PLIN2, PATJ,
BCS1L, TNKS2, SNX16, BEND2, PRAMEF15, SIK2, WDR18, KRT31, SIAH1, SLCO1B3, LUZP1, CPNE5, TMEM106C, MAGEA8, UBLCP1, OR52N1, MS4A7, MS4A14, UBE2V1, MYO1B, CEP41, PRSS55, LRRCC1, ZNF41, NSUN7,
DEFB108B, ARF4, NEDD9, CNDP2, PNLIPRP3, SLC30A3, TAC3, CKS1B, SHC1, GHITM, BAAT, IFT27, OR8D4, DRC11L, PSMD14, SSU72L5, METTL13, HDHD2, KRT32, RNASEH2A, ASPSCR1, HBZ, GPAT2, FLG, SLC23A1,
NDUFC2-KCTD14, MGMT, OR5D16, C1QB, ATP10A, PAFAH1B1, SEC24D, ADRA1B, POU5F1B, RPS27, HYAL4, POLR2J3, GJC3, GBP5, CKLF, TK2, OR12D1, OR2B6, TOMM34, NUDT19, RNF133, KSR2, ENTREP1, ACMSD, NDUFA6,
LDB3, KDM6A, CAPZA2, SPSB2, PRPF4, CDC26, OR4D11, NSUN3, DHFR2, AMIGO2, KIF3B, SLITRK5, OR4L1, BLOC1S2, ZNF460, PLPBP, CFAP45, ZCCHC7, SNX1, CIAO2A, DUSP13B, NFIA, SSX1, ZNF486, CDKAL1,
IFITM10, UBQLNL, ST3GAL4, CEP126, DPEP1, SCCPDH, CNKSR2, SEMA4B, WNT1, ANKDD1B, GRAMD1C, SLC2A3, BCL2L2, OCM, ANXA10, HPX, MTCL3, HLA-A, BTBD16, ZBTB10, SKAP2, PRNP, WASHC2A, WASHC2C, TECTB,
EID2B, ANKHD1-EIF4EBP3, SAA2, LY6G6F-LY6G6D, CNPY3, ZKSCAN2, PTP4A1, SRPK2, GSTA5, MYRFL, KIAA1210, KRTAP9-7, NELL2, DYNLL2, TMC1, MRGPRX4, CCDC187, LRIT3, LCE7A, GYPC, UVSSA, SMIM36, KIRREL2, CTSH, SLC25A21,
TAFAZZIN, NEBL, P2RY13, TRIB3, TAS2R1, DENND6A, PTS, CHIA, NAPG, OR2T10, DMRTA1, OR6C76, OR1L4, FGF1, BTN3A3, LCOR, NCAN, PBOV1, SCML1, DEFB130A, DEFB130B, OR1M1, CCAR1, CHIC1, NPNT,
RIMKLB, CD300LB, GFM1, FAM24A, LPIN3, PCMT1, TMEM109, MLPH, FYCO1, ZC2HC1C, PRMT9, OR9H1, OR13J1, NAGK, OR2Y1, TGM7, KRTAP9-6, NANOS2, NACA2, EVI2B, ZNF211, SEMG2, OR52J3, SLC16A1, PIKFYVE,
PVALB, SDHAF4, DCAF11, IQCF2, LHFPL5, LHFPL2, CELA1, OR4S2, NEK9, RGS21, NPRL2, TELO2, ITPR3, ABHD16A, SLC5A2, OR4F6, TEK, MAGEB18, AQP9, OR2J2, SLC45A2, NCOA3, COX8A, SLC22A16, CLEC3A,
ODF2, ANXA9, RASSF4, LCE2A, MBL2, GABARAP, CX3CR1, MRO, SIRPG, ING3, OR8D2, TAF9, AK6, TTC24, AGXT, PLOD1, PCYOX1, KRTAP20-1, VPS13A, DCTN6, TTF2, TAFA4, CDC14A, EIF1AY, SKA1,
COLEC12, ZNF383, ZNF585B, OR8K3, POMGNT1, AKAP14, BUB1, RO60, LUM, LNX1, PSG8, GZMA, ARMCX5-GPRASP2, IDO2, PRKAR1A, OTOA, SLC8A1, PELI2, HINT3, S100P, KRR1, IL23A, BAX, GNE, RPL17-C18orf32,
XYLB, NOX1, TLDC2, BEX2, DEFB129, CASP4, CEP70, CALHM4, OSBP2, CALU, AQP2, PPP2R2B, CHRNB3, SULT2A1, CWC27, ENTPD4, DSG3, FOLR2, MAP7D1, UGT1A7, IL38, N4BP2L1, MRPS17, OR1B1, VEGFD,
LGALS3, CDK7, GTPBP1, GYPE, ELMO2, IFI27L2, PLCXD2, SELE, ZNF596, OR2AK2, SLC39A8, ERVV-2, AGA-DT, CALCB, PNRC2, GALM, SEM1, B4GALT3, NAALADL2, NSA2, PINLYP, CHCT1, GDAP1L1, MICAL2, TAS2R60,
PHOX2B, MRPL33, XCL1, TAF11L3, FCRL4, SENP5, NEU4, STK4, TEX36, ZNF189, OR1K1, COMMD10, RPL22L1, MRGPRX1, UGT2B7, SLC20A1, SPACA3, INSIG1, SPINT4, INPP1, OXSM, COA4, STK25, OXNAD1, RHOBTB3,
ZNF83, RGS9BP, ARL14, DEFB105B, MAPK8IP1, CLEC4M, CDYL, FAM90A23, FAM90A7, FAM90A12, FAM90A11, FAM90A24, ZFP42, NHLH2, LRIG3, NOX5, NAPSA, SNRNP35, CFAP107, ABCB4, TMPRSS13, PSMD11, GUCY1A1, INSL4, RFX3,
PIK3R6, SMCR8, PIGU, CHURC1, DEFB125, BZW2, VBP1, GNG10, CCDC174, CHRM5, BPGM, SORBS2, OR51B2, PLB1, OR51G1, SHBG, TCOF1, GPAM, DPH3, FAM241B, RPS27L, TRPC6, ZBBX, AGGF1, OR6P1,
UBE3C, GBP6, P2RY12, SLC22A2, EPC2, AMPD2, CALHM1, PCDHGA4, SERP1, CCT4, DEFB104B, CABS1, PACRGL, NAPEPLD, COPS2, EEIG2, OR7C2, FREY1, MYADML2, CEMIP2, KRTAP21-2, DROSHA, F12, SLC10A4, TRIQK,
MATN3, PABPN1, OR2F2, CABLES1, CD80, SPRR1B, KCNK4, ZNF3, OR6F1, USP17L10, HCLS1, RHOD, JCHAIN, SNORC, LIPN, CTCF, SLC31A1, KLHL5, DPYD, PSMC1, ABCB11, CA3, ZNF774, BCR, CHRNB1,
SCART1, CD300E, PNPLA8, FXYD1, TREML4, CDNF, S100A2, KLK10, ADGRL2, ATAD5, CLCA4, MRPS21, TCHH, IL3RA, ADGRG4, SULT1E1, ASAH1, CLEC6A, NMRK2, LCP2, CYP2D7, CACYBP, OSGIN2, ZNF366, KIR2DL4,
SPATA17, OR51G2, GOLGA6L4, SLC9C2, SF3B1, SLC16A7, HAL, TPSB2, CDH18, LGSN, TNFSF15, CLDN25, OXCT2, GNPAT, FSAF1, OR5P2, OR5B2, UAP1, OR5A1, PAPPA, LYPLAL1, SPATA31F1, HSPA14, MSANTD7, ARL4D,
PKD2L2, GARIN1A, GSTK1, MTHFD1L, OR4N5, MYH16, FGFBP1, ZWINT, DEUP1, PDIK1L, LRRTM3, S100A7, OR10A7, CMTM8, CENPI, PLD3, DOP1A, ZNF350, TCN1, CENATAC, ERCC6L2, POLR1D, QSOX1, H2BC21, DTX2,
OR1E1, GYS2, IL34, SYK, CRYGS, DLGAP3, EIPR1, HMHB1, FOXR2, PMP2, MAPKBP1, EHF, VCX3B, SNRPC, TIPE3, ZNF831, KCNF1, THSD4, ST6GAL1, TMC3, ING4, WDR33, PRR32, XCR1, SPTLC3,
MMEL1, TNF, DNAJC5, CD160, CSF2RA, TARP, ITIH6, USP50, GRAMD2B, GSDMB, ZNF664, CACHD1, DNAJB6, PGC, LY75-CD302, TAMALIN, AZIN2, AK2, UGT1A10, HTRA1, SLC25A12, METAP1D, KRT77, CD226, CRTAM,
FARP1, PARM1, STON1, KBTBD12, CEACAM8, TTYH2, MYLK, TRIM77, SLC46A3, OR4C16, C4BPB, SCGB2A1, ERVFRD-1, HNRNPA1L3, EFCAB8, GIPR, FFAR1, SLC52A3, EPGN, ECSIT, ANXA1, ZFHX4, EIF1AX, GRM1, PKN1,
ANAPC10, ZNF367, ESYT2, DUSP8, ISG15, IRF2-DT, ARG2, TEAD1, SPATA24, RRP1B, FAHD2B, ABCE1, HAUS5, ARIH1, ZC3H4, CLSTN2, PPP1R2C, SARAF, OR51T1, VPS37B, STX12, RNF166, CTU2, NME1-NME2, CLU,
NSMF, PRC1, CHEK2, NME1, SPDYE1, OR2M5, RHOQ, MED29, PAF1, RBM42, TCEANC, CLTB, NDUFB6, FAM151A, DXO, LGALS7B, ARRDC4, H2AB2, FMR1NB, ETS2, IL13RA2, DDX51, NOC4L, PLAU, KLHL41,
TGIF2LY, TGIF2LX, CAPN11, JOSD1, SLITRK6, SPAG6, TRMO, RANBP6, SLC49A4, OR51B6, AASDH, GREM2, OTUD7A, LGR5, DUSP16, ORMDL3, MTMR2, FPR2, GIMAP4, RAD23A, MMAB, MVK, ZNF25, MTHFSD, SLC9A1,
CIC, PIDD1, DGCR6L, SLC25A37, RAB30, NEDD1, CDC25C, ACD, PARD6A, MYNN, QRSL1, RTN4IP1, BEND6, ACTL7A, CCR7, RAB11FIP3, MAGEA9, PMCH, FFAR3, PPDPFL, LARP7, MAS1L, TECPR2, CINP, IGBP1,
RTL6, TRAPPC5, OR56A4, FAM76B, CTRB1, SPDYE2, MYCBPAP, SMLR1, SOAT1, GZMK, SLC9B1, HNRNPH2, CMSS1, MBLAC1, DRICH1, GRAMD4, PTPRA, APOBEC1, GLMN, OR56A5, KLHDC7A, AREG, ARL6IP1, TMEM128, TMT1B,
THAP3, DOP1B, LAP3, WASF2, NAT8, ZNF235, CRYBB3, NDUFA11, CDKL1, CDADC1, ATP6V0A4, OR3A1, ZNG1A, ZNF511-PRAP1, RPP14, HTD2, GOLGA8B, INF2, ATP6V0A1, PHACTR1, BBS7, NOL4, CLDND1, CCL20, DHX36,
STMND1, HOMER1, METTL1, SLC38A8, PXYLP1, BLTP1, MTHFD2L, PITPNM3, PGK2, ADAM30, GDF15, WDR82, METTL22, RSPH1, SPATA12, L3MBTL3, MSANTD3, IL7R, DCTN3, AVEN, RFFL, BIRC2, ACTR1B, ZDHHC7, TMCO2,
THOC1, SEMA4C, ATAT1, CDIP1, OR8G3, PYY, NAGS, POLG2, ETDC, SPINT2, PFN2, ATP5PO, TRA2B, GALR3, PARP2, ZNF735, SPHK2, RPL18, ARAP3, ZAR1L, BECN1, PWP1, ERLIN2, FAM216B, CEACAM18,
ABCF3, SPDYE2B, TRIM9, MRPL54, RALA, CPA5, NMUR2, CAMK4, DDX28, OR10H3, OR2L3, H2BC5, SERPINE1, FEZF2, USP17L1, ALDH18A1, CSF2RB, TEKT5, CHST11, DCLK1, PMS2, ZZEF1, RPSA, KRT33B, LRRN3,
TTPAL, TCP11, CLVS1, ZC3H18, HOXC10, PARP11, ZNF830, RARB, MPP3, NR1I3, VPREB1, NAV2, SLC25A45, CNOT10, GTF2IRD2B, FARSA, LAMA4, GGPS1, PDHA1, WDR17, NIPSNAP2, RNPS1, GNPDA1, SPATA6, TSPY10,
SPEM3, NIPAL4, EXOSC9, CHRNB4, OR8B2, LIAS, RPL9, FAM124B, EBF4, LSP1, MRPL45, GPN1, PNN, GPATCH2L, PLEKHG4, RIT2, NUDT10, KIAA0319L, NOP9, ALLC, SCG2, SGCD, KCNV1, NOL12, KRTAP8-1,
ASAH2, TTLL7, BABAM2, ZNF426, EGLN2, HS3ST2, XKR3, OR51A2, HSBP1, AKR1B15, REG3G, HBD, TRIM69, IGFBP2, SMCHD1, SND1, AJAP1, GARIN3, FKBP1C, RBM18, AHR, PDE4A, NXPE2, UBALD2, PABPC1L2A,
OR56B1, GPR35, SERPINB11, TMEM200A, PCDHB6, NLRP10, CLDN2, ETV2, CYP11B1, CDK10, SERPINB7, MMACHC, ENDOG, HSD17B3, XPOT, ZNF133, CRKL, DAB2IP, P2RY10, HCAR3, HCAR2, IP6K3, HKDC1, CREB5, GPBP1,
PADI4, ANAPC16, ICE1, GET1, SCN3B, ECRG4, OSTC, MRPS18A, ILRUN, RBM25, TXLNB, FAM131A, CRISPLD1, LSMEM1, CLN8, STARD3NL, XKR6, CXCL16, RIOK1, SOCS5, LRRC43, PIK3C2G, RTCB, WARS2, CDRT4,
TPBG, ANKRD61, CERKL, ACTN4, REG1A, DPEP2NB, PTPN20, KLHL38, TAF10, FDX2, CCDC152, BSN, PLEKHA8, HAT1, PHLPP1, IL36A, OVOL3, MAP1LC3C, SBF2, TBC1D3I, SIAE, HMGCLL1, SATL1, ZNF711, CSDC2,
PMS1, ORMDL1, ZNF578, SDC2, HNRNPCL4, PKIB, SERINC1, ACY3, FKBP3, RPL26L1, ACOT1, KRTAP3-2, IFI44, HSD17B10, CYP3A5, ARMCX1, NUDT4B, SCPPPQ1, CCDC182, ZNF675, OR51A4, ARHGEF9, DMKN, TM4SF19, ROBO4,
DPP6, LBR, MARCHF2, PLSCR5, SCRG1, PALD1, FN3KRP, TSPAN10, SIGLEC10, LAMTOR3, COBLL1, PORCN, CARD14, IKZF3, ULBP1, NR5A2, PCDH17, ABCF2, WDFY4, PPP6R3, MANEA, ZNF337, COMMD4, EMC4, H2BK1
